striatal degeneration 2
Xenopus tropicalis, Alliance of Genome Resources disease annotations

A multiple system atrophy characterized by hyperkinetic movements, mainly chorea, resulting from dysfunction of the basal ganglia that has material basis in heterozygous mutation in the PDE10A gene on chromosome 6q27.

Identifier: DOID:0060998
Synonyms: ADSD2; striatal degeneration, autosomal dominant 2
Parent terms: is a multiple system atrophy; is a Striatal Degeneration, Autosomal Dominant
Evidence codes: IEA electronic annotation

Associated genes (1):
- pde10a (phosphodiesterase 10A): implicated via orthology, IEA based on PDE10A (Hsa)
